MYO9B
Homo sapiens, Harmonizome dataset Pathway Commons Protein-Protein Interactions

myosin IXB. This gene encodes a member of the myosin family of actin-based molecular motor heavy chain proteins. The protein represents an unconventional myosin; it should not be confused with the conventional non-muscle myosin-9 (MYH9). The protein has four IQ motifs located in the neck domain that bind calmodulin, which serves as a light chain. The protein complex has a single-headed structure and exhibits processive movement on actin filaments toward the minus-end. The protein also has rho-GTPase activity. Polymorphisms in this gene are associated with celiac disease and ulcerative colitis susceptibility. Multiple transcript variants encoding different isoforms have been found for this gene. [provided by RefSeq, Dec 2011] (NCBI Entrez Gene Database, 4650)

Link: http://www.ncbi.nlm.nih.gov/gene/4650
Set type: interacting protein
Association: protein-protein associations from low-throughput or high-throughput protein-protein interaction data
Measurement: association by data aggregation

Genes (245):
AASS, ABCB7, ACOT8, ACTA1, ACTL6A, AKAP8, AKAP8L, ALDH18A1, ALDH1B1, ARF4, ARFGEF1, ARHGEF2, ARL1, ASS1, ATP1A1, ATP2A2, ATP5F1C, ATP5MF, BCR, C1QBP, CALM1, CCN1, CCT2, CCT3, CCT4,
CCT5, CCT6A, CCT8, CDC42, CDK1, CEPT1, CHD4, CHTF18, COPG1, COPG2, CSE1L, DDX1, DDX20, DDX3X, DDX52, DHX15, DIMT1, DNAJA2, DNAJA3, DNAJB6, DPM1, DYNC1H1, EEF1G, EFTUD2, EIF3E,
EIF3I, EIF4A1, EIF4ENIF1, ELP1, EP400, ERCC3, ETFA, FANCD2, FBL, FBXW7, FBXW8, GANAB, GCDH, GCN1, GPRASP2, GRK5, GTF2I, GTF3C1, GTF3C2, GTF3C3, GTF3C4, H2BC13, HACL2, HADHB, HASPIN,
HDAC1, HDAC2, HELLS, HIGD1A, HNRNPA0, HNRNPF, HNRNPK, HSPB1, HSPD1, HSPH1, HUWE1, IDH3A, IDH3B, IDH3G, IGF2BP1, IGF2BP2, IPO13, IPO4, IPO7, IPO9, IQGAP2, IQGAP3, IRAK1, IRS4, KPNA2,
KPNA4, KPNB1, LMNA, LONP1, LRPPRC, LRRC41, MAPKAP1, MARS1, MAX, MCM7, MMS19, MOB4, MOGS, MRPS22, MRPS34, MSH2, MSH3, MSH6, MYBBP1A, MYC, MYO5C, MYO9A, NDUFA5, NDUFA8, NDUFS1,
NDUFS2, NDUFS3, NEK9, NONO, NOP56, NUCLEOLIN, NUP133, NUP153, OAT, P4HA1, PCBP1, PELO, PKN2, PLK1, PLOD3, POLD1, POLE, POLR2A, POLR2B, PPP1CA, PPP6C, PPT1, PRKDC, PRPF6, PSMA1,
PSMA2, PSMA3, PSMA4, PSMA5, PSMA7, PSMB1, PSMB3, PSMB4, PSMB5, PSMC1, PSMC2, PSMC3, PSMC4, PSMC6, PSMD2, PSMD3, PSMD4, PSME4, PTGES2, PTPN14, RAC2, RAC3, RAF1, RANBP2, RFC2,
RFC3, RFC5, RHOA, RHOB, RHOBTB1, RHOBTB2, RHOC, RHOD, RHOF, RHOG, RHOH, RHOJ, RHOQ, RHOT1, RHOT2, RHOU, RHOV, RNGTT, RNH1, RPN1, RPN2, RPP30, RUVBL1, RUVBL2, SARS1,
SEC61A1, SHOC2, SKP1, SLC25A1, SLC25A11, SLC25A12, SLC25A13, SLIT2, SMARCA5, SMARCC1, SMC2, SMC4, SNRNP200, SPTLC1, SQOR, SQSTM1, SSR4, SUCLG1, TCP1, TMPO, TOP1, TOP2A, TRIM28, TRMT1L, TRRAP,
TTC27, TUBA4A, TUBG1, TUBGCP2, U2SURP, UBC, UBE3C, UBR2, WDR77, XPO1, XPO5, XPOT, XRCC5, XRCC6, XRN1, YWHAB, YWHAE, YWHAQ, ZNF121, ZNF281
